Organism: Homo sapiens
Source: Harmonizome dataset NURSA Protein-Protein Interactions
Set type: interacting protein
Association: protein-protein associations by co-occurrence of proteins in complexes recovered using IP-MS
Measurement: protein complex by immuno-precipitation followed by mass spectrometry

Genes (7):
FOXK1, ARID4B, SIN3A, BRMS1, SAP130, ARID4A, SUDS3

Gene list: FOXK2
forkhead box K2. The protein encoded by this gene contains a fork head DNA binding domain. This protein can bind to the purine-rich motifs of the HIV long terminal repeat (LTR), and to the similar purine-rich motif in the interleukin 2 (IL2) promoter. It may be involved in the regulation of viral and cellular promoter elements. [provided by RefSeq, Jul 2008] (NCBI Entrez Gene Database, 3607)
Link: http://www.ncbi.nlm.nih.gov/gene/3607
